Disease: developmental and epileptic encephalopathy
Species: Danio rerio
Database: Alliance of Genome Resources disease annotations
Description: An electroclinical syndrome characterized by epileptiform activity and at least one other pathology that together contribute to cognitive and behavioral impairments including developmental delay or regression with onset anywhere from birth to adulthood.
Identifier: DOID:0112202
Parent terms: is a electroclinical syndrome
Child terms with annotated genes: developmental and epileptic encephalopathy 111 (1); developmental and epileptic encephalopathy 112 (2); developmental and epileptic encephalopathy 113 (1); developmental and epileptic encephalopathy 114 (1); developmental and epileptic encephalopathy 115 (1); developmental and epileptic encephalopathy 120 (2); developmental and epileptic encephalopathy 121 (2); developmental and epileptic encephalopathy 122 (1); developmental and epileptic encephalopathy 9 (1); developmental and epileptic encephalopathy 118 (2); congenital disorder of glycosylation type IIm (1); developmental and epileptic encephalopathy 64 (3); developmental and epileptic encephalopathy 31B (2); developmental and epileptic encephalopathy 96 (2); developmental and epileptic encephalopathy 109 (2); developmental and epileptic encephalopathy 6B (2); developmental and epileptic encephalopathy 85 (2); developmental and epileptic encephalopathy 90 (2); developmental and epileptic encephalopathy 95 (1); developmental and epileptic encephalopathy 97 (1); developmental and epileptic encephalopathy 98 (1); developmental and epileptic encephalopathy 99 (2); developmental and epileptic encephalopathy 100 (1); developmental and epileptic encephalopathy 101 (2); developmental and epileptic encephalopathy 102 (2); developmental and epileptic encephalopathy 103 (1); developmental and epileptic encephalopathy 104 (2); developmental and epileptic encephalopathy 105 (2); developmental and epileptic encephalopathy 106 (1); developmental and epileptic encephalopathy 107 (2); developmental and epileptic encephalopathy 108 (2); developmental and epileptic encephalopathy 110 (1); developmental and epileptic encephalopathy 116 (2); multiple congenital anomalies-hypotonia-seizures syndrome 2 (1); developmental and epileptic encephalopathy 8 (2); developmental and epileptic encephalopathy 56 (2); developmental and epileptic encephalopathy 55 (1); developmental and epileptic encephalopathy 57 (2); developmental and epileptic encephalopathy 58 (2); developmental and epileptic encephalopathy 59 (1); developmental and epileptic encephalopathy 39 (1); developmental and epileptic encephalopathy 18 (1); developmental and epileptic encephalopathy 15 (2); developmental and epileptic encephalopathy 23 (1); developmental and epileptic encephalopathy 32 (1); developmental and epileptic encephalopathy 38 (1); developmental and epileptic encephalopathy 54 (2); developmental and epileptic encephalopathy 50 (1); developmental and epileptic encephalopathy 62 (1); developmental and epileptic encephalopathy 11 (1); Dravet syndrome (9); developmental and epileptic encephalopathy 44 (1); developmental and epileptic encephalopathy 47 (16); developmental and epileptic encephalopathy 40 (1); developmental and epileptic encephalopathy 45 (1); developmental and epileptic encephalopathy 65 (1); developmental and epileptic encephalopathy 19 (1); developmental and epileptic encephalopathy 60 (1); developmental and epileptic encephalopathy 51 (1); developmental and epileptic encephalopathy 61 (1)
Evidence codes: IEA electronic annotation; TAS traceable author statement

Associated genes (27):
- stxbp1b (syntaxin binding protein 1b): implicated via orthology, IEA based on STXBP1 (Hsa), unc-18 (Cel)
- scn1lab (sodium channel, voltage-gated, type I like, alpha b): implicated, TAS (s3031) PMID:41118267
- neurod2 (neuronal differentiation 2): implicated via orthology, IEA based on cnd-1 (Cel)
- kcnc1b (potassium voltage-gated channel subfamily C member 1b): implicated via orthology, IEA based on Kcnc1 (Mmu)
- fars2 (phenylalanyl-tRNA synthetase 2, mitochondrial): implicated via orthology, IEA based on PheRS-m (Dme)
- neurod6a (neuronal differentiation 6a): implicated via orthology, IEA based on cnd-1 (Cel)
- neurod6b (neuronal differentiation 6b): implicated via orthology, IEA based on cnd-1 (Cel)
- strada (STE20 related adaptor alpha): implicated, TAS (s3036) PMID:41118267
- tmem63bb (transmembrane protein 63Bb): implicated via orthology, IEA based on TMEM63B (Hsa)
- kcnq2a (potassium voltage-gated channel subfamily Q member 2a): implicated via orthology, IEA based on kqt-1 (Cel)
- stxbp1a (syntaxin binding protein 1a): implicated via orthology, IEA based on STXBP1 (Hsa)
- kcnq3 (potassium voltage-gated channel subfamily Q member 3): implicated via orthology, IEA based on kqt-1 (Cel)
- kcnc1a (potassium voltage-gated channel subfamily C member 1a): implicated via orthology, IEA based on Kcnc1 (Mmu)
- cdkl5 (cyclin dependent kinase like 5): implicated, TAS (sa21938) PMID:40649845
- dnm3b (dynamin 3b): implicated via orthology, IEA based on VPS1 (Sce)
- stxbp2 (syntaxin binding protein 2): implicated via orthology, IEA based on unc-18 (Cel)
- pnpo (pyridoxamine 5'-phosphate oxidase): implicated, TAS (s3028) PMID:41118267
- neurod1 (neuronal differentiation 1): implicated via orthology, IEA based on cnd-1 (Cel)
- gnao1b (G protein subunit alpha o1b): implicated via orthology, IEA based on goa-1 (Cel)
- gnao1a (G protein subunit alpha o1a): implicated via orthology, IEA based on goa-1 (Cel)
- tmem63ba (transmembrane protein 63Ba): implicated via orthology, IEA based on TMEM63B (Hsa)
- mxg (myxovirus (influenza virus) resistance G): implicated via orthology, IEA based on VPS1 (Sce)
- mxc (myxovirus (influenza virus) resistance C): implicated via orthology, IEA based on VPS1 (Sce)
- kcnq5a (potassium voltage-gated channel subfamily Q member 5a): implicated via orthology, IEA based on kqt-1 (Cel)
- mxa (myxovirus (influenza) resistance A): implicated via orthology, IEA based on VPS1 (Sce)
- kcnb1 (potassium voltage-gated channel subfamily B member 1): implicated, TAS (sq301) PMID:40332468
- pigk (phosphatidylinositol glycan anchor biosynthesis, class K): implicated via orthology, IEA based on Pigk (Mmu)

Further genes annotated to more specific terms (185):
slc25a55a, lgi1b, cyfip2, plcb1l, gabra2a, itpa, slc32a1, fgf20b, alg13, ppp3cb, gabrb1, actl6b, fgf12a, tbc1d24, mdh1ab, arhgef9a, arhgef9b, gabrb2a, fgf4, ugdh, got2b, dennd5a, trak1a, pigb, napba,
atp6v0a1a, kcnc2, grin2ba, scn8ab, atp6v1ab, hid1a, snf8, fgf6b, slc25a22b, sik1, chd2, smc1al, grin2da, atp1a3a, eef1a1l2, fgf6a, cacna2d1a, pigs, plcb1, fgf13a, depdc5, glula, ntrk2a, adam22, grin1a,
smc1a, nsfb, mdh1aa, cdk19, fgf12b, gad1b, gls2b, sptan1, arxa, atp6v0a1b, necap1, gad1a, st3gal3b, rhobtb2a, slc13a5a, kcnh5b, fgf11a, dmxl2, arv1, lgi1a, piga, kcnh5a, glsl, fgf14, atp1a3b,
fgf10a, guf1, hnrnpub, pars2, arxb, mdh2, gabrg2, fgf5, eef1a2, mast3a, dock7, scn4ab, snap25a, cad, baiap2a, scn1ba, ufsp2, rnf13, slc1a2b, gabra1, kcnt2b, slc25a55b, eef1a1l3, ywhag2, slc38a3a,
hap1, ugp2b, kcnt1b, scn1laa, pcdh19, hnrnpua, cux2b, synj1, mdga2a, ppp3ca, kcnt1a, fgf22, dalrd3, atp1a2a, aars1, slc13a5b, trak1b, ntrk2b, glsa, szt2, eef1a1l1, grin2bb, dnm1b, kcnt2a, slc25a22a,
gabrb2b, scn1bb, ugp2a, phactr1, slc1a9, fgf10b, scn4aa, sv2a, fbxo28, gabbr2, cacna1eb, nsfa, fgf16, got2a, eef1a1a, cdk8, mast3b, fgf20a, fgf3, cnpy3, pigp, hid1b, slc25a12, cux2a, wwox,
pnkp, rhobtb2b, celf2, gabrb3, glulb, slc35a2, gabra5, baiap2b, dnm1a, fzr1a, kcna2b, st3gal3a, slc12a5a, grin1b, scn12aa, napbb, atp6v1aa, snap25b, uba5, glsb, pacs2, scn8aa, pigq, slc1a2a, rhobtb1,
si:ch211-225p5.8, scn5lab, cacna1ab, fzr1b, slc12a5b, gls2a, slc38a3b, cacna1aa, fgf13b, ywhag1
